Organism: Homo sapiens
Source: Enrichr library BioPlex 2017
Set type: proteins that physically interact with the named protein or belong to its complex
Resource: http://bioplex.hms.harvard.edu/

Genes (15):
- DGUOK (deoxyguanosine kinase)
- DNAAF2 (dynein axonemal assembly factor 2)
- DPYS (dihydropyrimidinase)
- DPYSL2 (dihydropyrimidinase like 2)
- DPYSL3 (dihydropyrimidinase like 3)
- DPYSL4 (dihydropyrimidinase like 4)
- HAX1 (HCLS1 associated protein X-1)
- INPPL1 (inositol polyphosphate phosphatase like 1)
- KLHDC3 (kelch domain containing 3)
- LGALS7 (galectin 7)
- LONRF2 (LON peptidase N-terminal domain and ring finger 2)
- NUFIP1 (nuclear FMR1 interacting protein 1)
- SHMT1 (serine hydroxymethyltransferase 1)
- TAFA3 (TAFA chemokine like family member 3)
- TGIF2LY (TGFB induced factor homeobox 2 like Y-linked)

Gene list: DPYSL5
